# positive regulation of potassium ion transmembrane transport

Organism: Macaca mulatta
Source: Gene Ontology annotations
Aspect: biological process
Evidence codes: IEA electronic annotation

Any process that activates or increases the frequency, rate or extent of potassium ion transmembrane transport.

Genes annotated directly: involved in, IEA (7):
- AKAP6 (A-kinase anchoring protein 6)
- AMIGO1 (adhesion molecule with Ig like domain 1)
- KCNH2 (potassium voltage-gated channel subfamily H member 2)
- KCNE5 (potassium voltage-gated channel subfamily E regulatory subunit 5)
- FHL1 (four and a half LIM domains 1)
- KCNQ1 (potassium voltage-gated channel subfamily Q member 1)
- FLNA (filamin A)

Further genes annotated to more specific terms (9):
- ATP1B3 (ATPase Na+/K+ transporting subunit beta 3)
- ATP1B2 (ATPase Na+/K+ transporting subunit beta 2)
- WNK4 (WNK lysine deficient protein kinase 4)
- WNK1 (WNK lysine deficient protein kinase 1)
- ATP1B1 (ATPase Na+/K+ transporting subunit beta 1)
- KCNIP2 (potassium voltage-gated channel interacting protein 2)
- WNK2 (WNK lysine deficient protein kinase 2)
- NPPA (natriuretic peptide A)
- WNK3 (WNK lysine deficient protein kinase 3)

Identifier: GO:1901381
Synonyms: positive regulation of potassium ion membrane transport; up regulation of potassium ion transmembrane transport; up-regulation of potassium ion transmembrane transport; upregulation of potassium ion transmembrane transport
Parent terms: is a positive regulation of potassium ion transport; is a regulation of potassium ion transmembrane transport; is a positive regulation of cation transmembrane transport
Regulates: positively regulates potassium ion transmembrane transport
Child terms with annotated genes: positive regulation of potassium ion import across plasma membrane (7); positive regulation of potassium ion export across plasma membrane (2)
